Transcription factor: ASCL3 (achaete-scute family bHLH transcription factor 3)
Species: Homo sapiens
Database: ChEA3 tissue library, lymphatic
Content: genes co-expressed with the factor in samples of this tissue

Co-expressed genes (300):
SBSN, CARD18, KRT16, KRT6A, KRT79, KRT1, KRT9, WFDC5, KRTDAP, KRT6C, KRT77, GAST, SPRR2G, CALML5, MT4, CSN2, KRT38, CTSV, LIPK, KRT17, S100A7, KRT2, IVL, CROCC, RHPN1,
KRT15, GKN1, AIRE, SPRR1B, SERPINB13, AVP, SPRR1A, MPPED1, KRT14, SPINK5, TGM1, KRT10, SFN, DIPK1C, LGALS7, CTD-2105E13.6, OBSCN, KRTAP19-3, SLC18A2, SCGB1D4, ARMH1, LACRT, SPRR4, ADAM23, CST4,
KRT33B, AADACL2, NTF4, IGFL1, MUC15, DSC3, LCE2C, MLN, SCGB2A2, SPRR2D, CCK, DSG1, PRL, SSU72L4, DEFB4A, KRT75, SPINK6, SGSM2, LCE6A, HTR5A, RP11-255A11.4, SLC27A6, SLC6A1, INTS1, CTD-2022H16.1,
LCE2B, KRT71, KLK12, PGGHG, KRT6B, KRT5, CLCA2, VSIG8, LORICRIN, LCE1F, RP5-965K10.3, MIB2, ARRDC2, KRT17P2, LRCH4, PVALEF, GPHB5, AC010731.4, SAP25, DSG3, HAND1, SCML1, SPRR2E, BCRP5, LCE3E,
KRT17P1, LCE2D, RP11-758N13.3, NAP1L4, NEUROG1, AC138647.1, SERPINB12, RP11-432M8.17, CPSF1, KRT31, CSN1S1, FOXI1, RRN3P1, USP20, CGB7, ARMC12, RP11-554D14.1, GIGYF1, FAM193B, ABCA7, SDR9C7, RP1-300I2.2, CLDN17, FYB2, COL17A1,
RP1-34B20.19, LCE1A, ENPP3, SEMG1, TRAV11, EML3, PLA2G4B, OR10AC1, KRTAP3-3, KRT125P, GOLGA6L9, TEPSIN, ANXA8, GPR87, DGKQ, SSU72L5, MINK1, FGF19, LCE3C, FEZF2, MIA, ING5, RP11-451H23.2, NISCH, SLC25A29,
SLC35E2B, ADCY10P1, CRYGB, RAB43, STMN3, GLUL, MICD, ZNF316, COL7A1, DGKZ, TEX44, PDYN, PCMTD2, PYY, RP11-345F18.1, RNF166, DUX4L33, VIPR2, ENGASE, SEC31B, SPATA31E2P, FEZF1, PARP12, KLRG2, PIK3IP1,
MXD4, RP11-173M1.3, TSPYL2, PROP1, PAXBP1, GABPB1, RP11-1006G14.5, GIP, H1-10, ZFP36L2, GOLGA7B, AKAP17A, PHC1, FAM90A26, AC079781.5, CPA5, OTOR, ZDHHC20P1, RP11-73B2.3, RFPL2, KRT128P, RP11-459O16.7, USP17L9P, PIRT, MYO15B,
ATXN7L3, AC116050.1, OLFM4, YPEL3, TECPR1, KRT3, ABCD1P3, MT1CP, ABTB1, LIME1, RP1-34B20.4, TBC1D2B, RP13-150K15.1, CLIP4, RP1-127L4.10, MSL3, LTB4R, GOLGA6L2, LCE1C, GMEB2, AC009963.4, AL034550.1, TUBGCP6, ARHGEF1, TIAL1,
A2ML1, DYNLT3P2, FOXE1, OR6M3P, LRRC30, MLLT6, OR1D3P, KRTAP10-13P, CRCT1, NLRP1, RP11-88I21.1, PES1P1, ZCCHC12, HOXB2, CH17-248H7.3, RP11-1167A19.6, CASP1P2, CAPN10, CSH1, SH3TC1, FTHL17, ZNF496, RP11-565H13.3, CTBP1, RP11-702C7.2,
CTD-2302A16.2, FAM47DP, U82671.8, POMT1, RP11-146D12.6, RP11-327I22.3, POLR1E, CT476828.20, DNM1P17, DENND6A, IQCF4P, RP3-358H7.1, CFAP410, SYNGAP1, ZNF266, MSL1, TPRX2, WDTC1, LMNTD2, NOP53, RP5-860F19.8, PAGE2, RP11-493E3.2, TEKTL1, OR7E156P,
CDC27P1, BRF1, CIC, AC087499.9, CT476828.21, CT476828.5, TP63, CST2, RP11-321E2.13, RP11-747H12.3, RP11-763B22.7, EYA4, SUN2, AKAP8L, RP11-388E23.3, ANO9, ANXA2R, DFFBP1, CRAMP1, ANXA8L1, CEND1P1, FAM90A12, AC090774.2, PRSS58, WBP1LP6
